SA node cell to atrial cardiac muscle cell communication
Macaca mulatta, Gene Ontology annotations

The process that mediates interactions between an SA node cardiomyocyte and its surroundings that contributes to the process of the SA node cardiomyocyte communicating with an atrial cardiomyocyte in cardiac conduction. Encompasses interactions such as signaling or attachment between one cell and another cell, between a cell and an extracellular matrix, or between a cell and any other aspect of its environment.

Identifier: GO:0086070
Synonyms: SA node cardiac muscle cell to atrial cardiac muscle cell communication; SA node cardiomyocyte to atrial cardiomyocyte communication; SAN cardiomyocyte to atrial cardiomyocyte communication; sinoatrial node cardiomyocyte to atrial cardiomyocyte communication
Parent terms: is a cell communication involved in cardiac conduction
Child terms with annotated genes: SA node cell to atrial cardiac muscle cell signaling (5)
Aspect: biological process
Evidence codes: IEA electronic annotation

Genes annotated directly (1):
- ANK2 (ankyrin 2): involved in, IEA

Further genes annotated to more specific terms (5):
- CACNA1D (calcium voltage-gated channel subunit alpha1 D)
- KCNA5 (potassium voltage-gated channel subfamily A member 5)
- SCN3B (sodium voltage-gated channel beta subunit 3)
- HCN4 (hyperpolarization activated cyclic nucleotide gated potassium channel 4)
- SCN5A (sodium voltage-gated channel alpha subunit 5)
